GAPO syndrome
Mus musculus, Alliance of Genome Resources disease annotations

A syndrome characterized by growth retardation, alopecia, pseudoanodontia and ocular manifestations that has material basis in homozygous or compound heterozygous mutation in the ANTXR1 gene on chromosome 2p13.3.

Identifier: DOID:0112249
Synonyms: GAPOS; growth delay-alopecia-pseudoanodontia-optic atrophy syndrome; Growth Retardation, Alopecia, Pseudoanodontia and Optic Atrophy; Odontotrichomelic Syndrome; tetramelic deficiencies, ectodermal dysplasia, deformed ears, and other abnormalities
Parent terms: is a autosomal recessive disease; is a anodontia; is a syndrome; is a Hereditary Optic Atrophies; is a Growth Disorders; is a alopecia
Evidence codes: IEA electronic annotation

Associated genes (1):
- Antxr1 (anthrax toxin receptor 1): implicated via orthology, IEA based on ANTXR1 (Hsa)
